Set: VEGFA-VEGFR2 Pathway R-HSA-4420097
Species: Homo sapiens
Database: Enrichr library Reactome 2022
Set type: genes taking part in a curated pathway
Resource: https://reactome.org/download-data

Genes (93):
NANOS3, ELMO1, PXDN, PRR5, NCF1, NCK1, ITPR1, CTNNB1, PRKACB, NCK2, PIK3R1, ITGAV, ELMO2, HRAS, VAV2, NCF2, THEM4, PIK3CB, CDH5, VEGFA, VAV1, RICTOR, VAV3, PDPK1, AKT1,
SPHK1, PTK2, TRIB3, PLCG1, BAIAP2, SYNGAP1, AKT2, KDR, PIK3CA, MLST8, ITPR2, PKN1, AHCYL1, MTOR, WASF2, MAPKAPK2, PIK3R2, CRK, WASF3, MAPKAPK3, PRKCB, ABI2, ABI1, CTNNA1, PRKCD,
PRKCA, RHOA, ARHGEF7, SH2D2A, SHB, MAPK12, NCKAP1L, ROCK1, ITPR3, NCKAP1, BCAR1, HSP90AA1, PRKCZ, PKN2, HOXC13, PTK2B, PRKACG, HSPB1, AXL, RNASE1, NCF4, CYFIP1, SHC2, WASF1, ITGB3,
JUP, NRAS, MAPK11, ROCK2, CAV1, DOCK1, AKT3, CYFIP2, CYBA, MAPKAP1, CDC42, CALM1, MAPK14, BRK1, SRC, MAPK13, CYBB, FYN
